Organism: Pseudomonas aeruginosa PAO1
Source: Gene Ontology annotations
Aspect: biological process
Evidence codes: IBA biological aspect of ancestor; IEA electronic annotation

Genes annotated directly (1):
- sdsA1 (SDS hydrolase SdsA1): involved in, IEA; IBA

GO term: dodecyl sulfate metabolic process
The chemical reactions and pathways involving dodecyl sulfate, commonly found as sodium dodecyl sulfate (SDS), a component of a variety of synthetic surfactants.
Identifier: GO:0018909
Synonyms: dodecyl sulfate metabolism; dodecyl sulphate metabolic process; dodecyl sulphate metabolism
Parent terms: is a sulfur compound metabolic process; is a xenobiotic metabolic process; is a oxoacid metabolic process
